Organism: Homo sapiens
Source: miEAA, miRWalk GO mature

microRNAs (19):
hsa-miR-19b-3p, hsa-miR-130b-3p, hsa-miR-142-3p, hsa-miR-124-3p, hsa-miR-125b-5p, hsa-miR-100-5p, hsa-miR-26b-5p, hsa-miR-215-5p, hsa-miR-520h, hsa-miR-34c-5p, hsa-miR-34b-3p, hsa-miR-181c-5p, hsa-miR-192-5p, hsa-miR-222-3p, hsa-miR-335-5p, hsa-miR-760, hsa-miR-18a-3p, hsa-miR-98-5p, hsa-miR-93-5p

microRNA set: GO0001886 endothelial cell morphogenesis
